Organism: Homo sapiens
Source: Probes & Drugs

Targets (309):
- PRKAA2: inhibitor
- MAP4K1: inhibitor
- MAP4K4: inhibitor
- CTSL: inhibitor
- STK38L: inhibitor
- TEC (tec protein tyrosine kinase): inhibitor
- TAOK2: inhibitor
- BTK: inhibitor
- IKBKB: inhibitor
- TYRO3: inhibitor
- AXL: inhibitor
- EPHB1: inhibitor
- PRKCI: inhibitor
- MARK2: inhibitor
- ADORA3 (adenosine A3 receptor): antagonist
- PIM1 (Pim-1 proto-oncogene, serine/threonine kinase): inhibitor
- PRKAG2: inhibitor
- SLC29A1: inhibitor
- TBK1: inhibitor
- CDKL1: inhibitor
- PRKD1: inhibitor
- SIK3: inhibitor
- FGFR3: inhibitor
- PAK2: inhibitor
- STK10: inhibitor
- DYRK1A: inhibitor
- EPHA4: inhibitor
- ACVR1B: inhibitor
- TNK2 (tyrosine kinase non receptor 2): inhibitor
- STK32A: inhibitor
- MAP2K6: inhibitor
- RIPK1: inhibitor
- NEK11: inhibitor
- MAPK8: biochemical pActivity 5.7
- MAP3K19: inhibitor
- NEK4: inhibitor
- PTK2: inhibitor; biochemical pActivity 5.27
- LRRK2: inhibitor
- NTRK3: inhibitor
- EIF2AK1 (eukaryotic translation initiation factor 2 alpha kinase 1): inhibitor
- JAK2 (Janus kinase 2): inhibitor
- PI4KB: inhibitor
- CLASP1: inhibitor
- ROCK2: inhibitor
- FGFR2: inhibitor
- PKMYT1: inhibitor
- TLK1: inhibitor
- PRKG2: inhibitor
- NEK5: inhibitor
- ABCG2: biochemical pActivity 7.3
- PDGFRB: inhibitor
- CHEK2: inhibitor
- NUAK1: inhibitor
- EPHA7 (EPH receptor A7): inhibitor
- DCLK1: inhibitor
- PTK6: inhibitor
- MAPK7: inhibitor
- STK36: inhibitor
- PLK4: inhibitor; biochemical pActivity 6.24
- EGFR: inhibitor
- DAPK1: inhibitor
- PAK4: inhibitor
- MYLK3: inhibitor
- TSSK1B: inhibitor
- GAK: inhibitor
- TEK: inhibitor
- CDK17: inhibitor
- TYK2 (tyrosine kinase 2): inhibitor
- KIT: inhibitor
- MAP3K11: inhibitor; biochemical pActivity 5.6
- FLT3: inhibitor; biochemical pActivity 6.07
- MAP3K20: inhibitor
- DDR2: inhibitor
- LYN: inhibitor
- AURKC: inhibitor
- MET: inhibitor
- SBK3: inhibitor
- MYLK2: inhibitor
- GSK3A: inhibitor
- PRP4K: inhibitor
- SLK: inhibitor
- EPHA8: inhibitor
- RAF1: inhibitor
- FER (FER tyrosine kinase): inhibitor
- TGFBR1: inhibitor
- CSNK2A2 (casein kinase 2 alpha 2): inhibitor
- MYLK: inhibitor
- LCK: inhibitor
- CDK4: inhibitor
- CDK1: inhibitor
- ERBB2: inhibitor
- RPS6KA1: inhibitor
- MAP4K2: inhibitor
- PRKAG3: inhibitor
- PAK5: inhibitor
- NEK9: inhibitor; biochemical pActivity 7.39
- DYRK1B: inhibitor
- ULK2: inhibitor
- MAP3K13: inhibitor
- JAK3: inhibitor
- RIPK4: inhibitor
- FGFR1: inhibitor
- CDKL2: inhibitor
- CIT: inhibitor
- ZAP70: inhibitor
- MAPK15: inhibitor
- MAP3K12 (mitogen-activated protein kinase kinase kinase 12): inhibitor
- IRAK1: inhibitor
- MAP4K3: inhibitor
- MAP3K2 (mitogen-activated protein kinase kinase kinase 2): inhibitor
- PRKAB2: inhibitor
- CSN3: inhibitor
- MATK: inhibitor
- PTK2B: inhibitor
- MARK4: inhibitor
- MAPKAPK5: inhibitor
- LATS1: inhibitor; biochemical pActivity 5.67
- MINK1 (misshapen like kinase 1): inhibitor
- UGT1A1: inhibitor
- CAMKK1: inhibitor
- CSNK1A1: inhibitor
- BLK: inhibitor
- HIPK3: inhibitor
- SBK1: inhibitor
- PIK3C2B: inhibitor
- ERN1: inhibitor
- PAK3: inhibitor
- MAP2K3: inhibitor
- ERBB4 (erb-b2 receptor tyrosine kinase 4): inhibitor
- ULK3: inhibitor
- EPHB4: inhibitor
- CAMK2B: inhibitor
- CAMK2A (calcium/calmodulin dependent protein kinase II alpha): inhibitor
- EPHA1: inhibitor
- MTOR: inhibitor
- NTRK1: inhibitor
- ROS1: inhibitor
- PKNB: inhibitor
- PRKAB1: inhibitor
- TAOK3: inhibitor
- AURKB: inhibitor; biochemical pActivity 5.59
- FGR: inhibitor
- FLT4: inhibitor
- BMP2K: inhibitor
- WEE1: inhibitor
- BMPR1B (bone morphogenetic protein receptor type 1B): inhibitor
- MAPK9: inhibitor; biochemical pActivity 5.81
- LIMK1: inhibitor
- PLK1: inhibitor
- MAPK13: inhibitor
- PRKCG: inhibitor
- CAMK1G: inhibitor
- BRAF: inhibitor
- PRKACA (protein kinase cAMP-activated catalytic subunit alpha): inhibitor
- STK39: inhibitor
- STK17B: inhibitor
- MST1R: inhibitor; biochemical pActivity 5.67
- EPHA2: inhibitor
- MAP3K6: inhibitor
- ABL2: inhibitor
- OXSR1: inhibitor
- BMX: inhibitor
- PRKCQ: inhibitor
- PIP4K2C: inhibitor; biochemical pActivity 5.58
- CAMK2D: inhibitor
- SGK3: inhibitor
- TTK: inhibitor
- RET: inhibitor; biochemical pActivity 5.94
- NEK3: inhibitor
- MAP3K15: inhibitor
- CDPK1: inhibitor
- CDC42BPG: inhibitor
- RIOK3: inhibitor
- PAK1: inhibitor
- COQ8A: inhibitor
- GSK3B: inhibitor
- PRKCE: inhibitor
- ULK1: inhibitor
- DAPK2 (death associated protein kinase 2): inhibitor
- PKN2: inhibitor
- STK24: inhibitor
- CLK1: inhibitor
- FAAH: inhibitor
- MERTK: inhibitor
- ALK (ALK receptor tyrosine kinase): inhibitor
- BRDT: biochemical pActivity 4.68
- CLK2: inhibitor
- PIM3: inhibitor
- PIK3CD: inhibitor
- RIOK1: inhibitor
- RPS6KA3: inhibitor
- PHKG1: inhibitor
- CAMK1: inhibitor
- PRKCD: inhibitor
- INSR: inhibitor
- MAPK4 (mitogen-activated protein kinase 4): inhibitor
- AAK1: inhibitor
- CSK: inhibitor
- SIK2: inhibitor
- MELK (maternal embryonic leucine zipper kinase): inhibitor
- PLK3: inhibitor
- SRC: inhibitor
- STK17A: inhibitor
- SLC18A2: inhibitor
- STK38: inhibitor
- DCLK3: inhibitor
- NIM1K: inhibitor
- IKBKE: inhibitor; biochemical pActivity 5.88
- IRAK3: inhibitor; biochemical pActivity 5.89
- TLK2: inhibitor
- TIE1: inhibitor
- HIPK2: inhibitor
- STK33: inhibitor
- PIK3C2G: inhibitor
- BMPR2: inhibitor
- PDE5A (phosphodiesterase 5A): inhibitor
- MAP3K4: inhibitor
- EPHA3: inhibitor
- RPS6KA6: inhibitor
- COQ8B: inhibitor
- SIK1: inhibitor
- AURKA: inhibitor; biochemical pActivity 6.52
- TNK1: inhibitor; biochemical pActivity 6.8
- MUSK: inhibitor
- MYO3A: inhibitor
- CAMKK2: inhibitor
- ALOX5: inhibitor
- PDGFRA: inhibitor
- YES1: inhibitor
- STK26: inhibitor
- CDK16: inhibitor
- HCK: inhibitor
- SRMS: inhibitor
- TXK: inhibitor
- TESK1: inhibitor
- IRAK4: inhibitor
- PAK6: inhibitor
- ANKK1: inhibitor
- NEK1: inhibitor
- MKNK2: inhibitor
- KDR (kinase insert domain receptor): inhibitor
- MKNK1 (MAPK interacting serine/threonine kinase 1): inhibitor
- LTK (leukocyte receptor tyrosine kinase): inhibitor
- CAMK2G: inhibitor
- ITK: inhibitor
- PDPK1: inhibitor
- CSF1R (colony stimulating factor 1 receptor): inhibitor
- CASK: inhibitor
- CSNK2A1: inhibitor
- MAST1: inhibitor
- MAP4K5: inhibitor
- CILK1: inhibitor
- FYN: inhibitor
- NTRK2: inhibitor
- NUAK2: inhibitor
- STK16: inhibitor; biochemical pActivity 5.61
- STK3: inhibitor
- ADCK1: biochemical pActivity 5.97
- MAP3K10: inhibitor
- MYLK4: inhibitor
- MAP3K1: inhibitor
- FLT1: inhibitor
- TNIK: inhibitor
- DCLK2: inhibitor
- EIF2AK2: inhibitor
- LIMK2 (LIM domain kinase 2): inhibitor
- DDR1: inhibitor
- EIF2AK4: inhibitor
- PRKAA1: inhibitor
- PIP4K2B: inhibitor
- PRKAG1 (protein kinase AMP-activated non-catalytic subunit gamma 1): inhibitor
- DAPK3: inhibitor
- PLK2: inhibitor
- MARK1: inhibitor
- FRK: inhibitor
- PKN1: inhibitor
- PRKACB: inhibitor
- CHEK1: inhibitor
- CDK15 (cyclin dependent kinase 15): inhibitor
- EPHA6: inhibitor
- ABL1 (ABL proto-oncogene 1, non-receptor tyrosine kinase): inhibitor
- MAP3K3: inhibitor
- NEK2: inhibitor
- FES: inhibitor
- CTSS: inhibitor
- MARK3: inhibitor
- EPHB2: inhibitor
- EPHB6: inhibitor
- INSRR: inhibitor
- MAPK14 (mitogen-activated protein kinase 14): inhibitor
- MAP2K2: inhibitor
- TNNI3K (TNNI3 interacting kinase): inhibitor
- TGFBR2: inhibitor
- CAMK1D: inhibitor
- PIK3CG: inhibitor
- MAP2K5: inhibitor
- RIOK2: inhibitor
- CLK3: inhibitor
- STK35: inhibitor
- JAK1: inhibitor
- ACVR1: inhibitor
- EPHA5: inhibitor
- SNRK: inhibitor
- CLK4 (CDC like kinase 4): inhibitor
- MAPK10: inhibitor
- SYK: inhibitor; biochemical pActivity 7.52; cellular pActivity 6.57; drug target
- RIPK2: inhibitor
- TAOK1: inhibitor
- MAP3K9: inhibitor

Compound: FOSTAMATINIB
